Organism: Nakaseomyces glabratus CBS 138
Source: Gene Ontology annotations
Aspect: biological process
Evidence codes: IEA electronic annotation; ISS sequence or structural similarity

Genes annotated directly (4):
- CAGL0F06435g: acts upstream of or within, IEA
- CAGL0G00748g: acts upstream of or within, IEA
- CAGL0M11594g: acts upstream of or within, IEA
- TRL1 (tRNA ligase): acts upstream of or within, ISS PMID:41306651

GO term: tRNA splicing, via endonucleolytic cleavage and ligation
Splicing of tRNA substrates via recognition of the folded RNA structure that brings the 5' and 3' splice sites into proximity and cleavage of the RNA at both the 3' and 5' splice sites by an endonucleolytic mechanism, followed by ligation of the exons.
Identifier: GO:0006388
Parent terms: is a RNA splicing, via endonucleolytic cleavage and ligation; is a tRNA processing
